Organism: Homo sapiens
Source: Enrichr library GeDiPNet 2023
Set type: genes associated with a disease
Resource: http://gedipnet.bicnirrh.res.in/

Genes (22):
- BRCA2 (BRCA2 DNA repair associated)
- CRIPT (CXXC repeat containing interactor of PDZ3 domain)
- CSHL1 (chorionic somatomammotropin hormone like 1)
- DNA2 (DNA replication helicase/nuclease 2)
- ERCC4 (ERCC excision repair 4, endonuclease catalytic subunit)
- GH1 (growth hormone 1)
- GLI2 (GLI family zinc finger 2)
- GMNN (geminin DNA replication inhibitor)
- HESX1 (HESX homeobox 1)
- LARP7 (La ribonucleoprotein 7, transcriptional regulator)
- LHX3 (LIM homeobox 3)
- LHX4 (LIM homeobox 4)
- LIG4 (DNA ligase 4)
- OTX2 (orthodenticle homeobox 2)
- POC1A (POC1 centriolar protein A)
- POU1F1 (POU class 1 homeobox 1)
- PROP1 (PROP paired-like homeobox 1)
- RNPC3 (RNA binding region (RNP1, RRM) containing 3)
- SOX3 (SRY-box transcription factor 3)
- TRAIP (TRAF interacting protein)
- WDR4 (WDR4 tRNA N7-guanosine methyltransferase non-catalytic subunit)
- XRCC4 (X-ray repair cross complementing 4)

Set: Pituitary Dwarfism
